nucleolar part (GO:0044452)
Caenorhabditis elegans, WormEnrichr library GO Cellular Component AutoRIF Predicted zscore

Set type: genes predicted for the term from their co-expression with genes already linked to it

Genes (199):
agef-1, dip-2, let-716, F53C11.5, fln-1, mon-2, rle-1, Y71G10AR.4, sel-11, marc-6, tag-196, hipr-1, psme-4, scav-2, rfgp-2, C28H8.3, hsp-6, ctps-1, imph-1, F25B5.5, ego-2, max-2, fask-1, cls-2, phka-1,
rabx-5, lpd-3, sec-16A.1, eel-1, alkb-8, emb-30, pipp-4P, vps-11, vps-8, slmp-1, gldi-2, Y46E12BL.2, wars-1, etr-1, mars-1, gcn-1, copb-2, hum-2, cars-1, dis-3, pod-1, scpr-1, F38A5.2, rpl-5, cogc-4,
hsp-90, lst-6, nhr-17, T10C6.6, cpz-1, vps-35, T24B8.7, gld-1, Y54E2A.4, rme-1, rab-11.1, clk-2, par-3, tat-5, copa-1, copb-1, ints-1, dhc-1, tsn-1, ptc-1, clh-5, npp-7, gly-7, dock-11, R02F2.7,
mma-1, vbh-1, adpr-1, vps-54, attf-3, nte-1, nol-6, cct-7, mab-31, pdzd-8, Y55B1AR.2, gon-2, ttc-7, snf-6, spk-1, smgl-1, F55F10.1, zyg-8, wnk-1, mel-46, kdin-1, npp-9, ina-1, gpa-16, dcaf-1,
dnj-20, clu-1, rsks-1, larp-1, T28B11.1, gyf-1, mtm-10, B0511.12, laf-1, vab-1, trmt-6, sqst-1, ZK688.5, pld-1, M03C11.3, algn-8, hsp-1, cand-1, tbc-20, sqv-6, zyg-9, Y92H12A.5, Y75B8A.13, Y41D4B.4, tars-1,
Y56A3A.16, hpo-27, Y82E9BR.14, cmtr-1, ears-1, chc-1, snx-6, rde-12, cyk-1, vps-13A, phkb-1, Y39A1A.22, Y61A9LA.10, npp-12, npp-14, Y59A8B.21, mig-22, F07C6.4, M01B12.4, skn-1, nhl-2, hsp-110, nhx-4, farl-11, hum-1,
mask-1, pezo-1, rpoa-1, pitr-1, aak-1, gap-3, sax-7, tra-1, pigw-1, vps-13D, rin-1, gly-9, let-765, pifk-1A, ced-5, ced-1, tbc-14, let-711, unc-60, par-1, vgln-1, akap-1, lpin-1, lin-41, F22G12.4,
cogc-1, copg-1, tag-250, rhgf-3, znfx-1, rbc-2, ddl-2, cyld-1, lat-1, T12G3.4, wrn-1, mnk-1, R148.3, fnip-2, mrck-1, Y71G12B.13, dgk-4, tol-1, Y35H6.3, tftc-1, hecd-1, rme-8, emb-8, pad-1
